CDV3 (Homo sapiens): relations recorded in curated interaction databases

CDV3 interacts with BAP1 (BioGRID) [PMID 35446349]; BICD2 (BioGRID) [PMID 28718761]; BMI1 (IntAct/BioGRID) [PMID 34316702]; CCNF (BioGRID) [PMID 36114006]; CFTR (IntAct) [PMID 36012204]; CHMP2A (BioGRID) [PMID 26344197]; COBL (BioGRID) [PMID 22939629]; EFTUD2 (BioGRID) [PMID 28515276]; ELAVL1 (BioGRID) [PMID 19322201]; EPS8L2 (BioGRID) [PMID 35831314]; EWSR1 (BioGRID) [PMID 24999758]; FIS1 (BioGRID) [PMID 22939629]; GGA1 (BioGRID) [PMID 35831314]; GIPC1 (BioGRID) [PMID 22939629]; GLIPR2 (BioGRID) [PMID 22939629]; GNAI3 (BioGRID) [PMID 22939629]; GRPEL2 (BioGRID) [PMID 35831314]; HSPA1A (BioGRID) [PMID 32687490, 33961781]; HSPA1B (BioGRID) [PMID 32687490, 33961781]; HSPA7 (BioGRID) [PMID 32687490, 33961781]; HSPA8 (BioGRID) [PMID 32687490, 35271311]; IDH3G (BioGRID) [PMID 22939629]; ILK (BioGRID) [PMID 26344197]; LARP4B (BioGRID) [PMID 22939629]; LEMD3 (BioGRID) [PMID 22939629].
CDV3 interacts with LMNA (BioGRID) [PMID 35271311]; MAPT (IntAct) [PMID 35063084]; MIDEAS (BioGRID) [PMID 22939629]; MOB3C (BioGRID) [PMID 37536630]; MPLKIP (BioGRID) [PMID 22939629]; MRPL14 (BioGRID) [PMID 22939629]; MRPS28 (BioGRID) [PMID 22939629]; MRRF (BioGRID) [PMID 22939629]; MYC (IntAct) [PMID 21150319]; NAA40 (BioGRID) [PMID 33916271]; NAA50 (BioGRID) [PMID 26344197]; NDUFA2 (BioGRID) [PMID 22939629]; NDUFA7 (BioGRID) [PMID 22939629]; NDUFAF2 (BioGRID) [PMID 22939629]; NSFL1C (BioGRID) [PMID 22863883]; NUP50 (BioGRID) [PMID 26344197]; PGD (BioGRID) [PMID 26344197]; PLEKHA4 (BioGRID) [PMID 31091453]; PML (BioGRID) [PMID 34795231]; PPP1R12A (BioGRID) [PMID 22939629]; PRNP (BioGRID) [PMID 36543142]; PSMD9 (BioGRID) [PMID 26344197]; QKI (BioGRID) [PMID 22939629]; RAB11A (BioGRID) [PMID 37232246]; RAB25 (BioGRID) [PMID 37232246].
CDV3 interacts with RAB31 (BioGRID) [PMID 22939629]; RBM3 (BioGRID) [PMID 26472337]; RECQL4 (BioGRID) [PMID 34921745]; RFX5 (BioGRID) [PMID 22939629]; RPS20 (BioGRID) [PMID 34079125]; RRBP1 (BioGRID) [PMID 22939629]; SCO2 (BioGRID) [PMID 22939629]; SERBP1 (BioGRID) [PMID 34079125]; SNU13 (BioGRID) [PMID 26344197]; STAU1 (BioGRID) [PMID 36232890]; STX7 (BioGRID) [PMID 22939629]; SUGP1 (BioGRID) [PMID 22939629]; TBL2 (BioGRID) [PMID 22939629]; TIMM44 (BioGRID) [PMID 22939629]; TIPARP (BioGRID) [PMID 35439318]; TRIM67 (BioGRID) [PMID 36215168]; TSFM (BioGRID) [PMID 22939629]; TXLNG (BioGRID) [PMID 26344197]; U2AF2 (BioGRID) [PMID 26641092]; UBAP2L (BioGRID) [PMID 26344197]; UBL4A (BioGRID) [PMID 22939629]; UQCC3 (BioGRID) [PMID 22939629]; VASP (BioGRID) [PMID 34079125]; VDAC3 (BioGRID) [PMID 22939629]; WDR5 (BioGRID) [PMID 33022573].
CDV3 interacts with ZFAND6 (BioGRID) [PMID 26344197]; ZRANB1 (BioGRID) [PMID 35944360].